Organism: Drosophila melanogaster
Source: FlyBase gene groups

Members (7):
- Cyp18a1 (Cytochrome P450 18a1)
- Cyp303a1 (Cytochrome P450 303a1)
- Cyp304a1 (Cytochrome P450 304a1)
- Cyp305a1 (Cytochrome P450 305a1)
- phtm (phantom)
- spo (spook)
- spok (spookier)

Gene group: Cytochrome p450 - cyp2 clan (CYP450-CYP2)
Identifier: FBgg0001694
Parent terms: subgroup of Cytochrome p450 (CYP450)
